microRNA set: GO0004532 exoribonuclease activity
Species: Homo sapiens
Database: miEAA, miRWalk GO mature

microRNAs (11):
hsa-miR-155-5p, hsa-miR-193b-3p, hsa-miR-222-3p, hsa-miR-24-3p, hsa-miR-30a-3p, hsa-miR-30a-5p, hsa-miR-31-5p, hsa-miR-342-3p, hsa-miR-484, hsa-miR-7-5p, hsa-miR-92a-3p
